metathoracic coxa-trochanter joint
Drosophila melanogaster, Alliance of Genome Resources curated wild-type expression

A joint between the distal end of the prothoracic coxa and the proximal end of the trochanter.

Identifier: FBbt:00007668
Synonyms: distal joint of the metathoracic coxa; J Co Tr; proximal joint of the metathoracic trochanter
Parent terms: is a coxa-trochanter joint; part of metathoracic leg

Genes expressed here (1):
- Tmc (Transmembrane channel-like): (adult stage, in situ reporter) PMID:27478019
